# production of small RNA involved in gene silencing by RNA (GO:0070918)

Organism: Drosophila melanogaster
Source: FlyEnrichr library GO Biological Process GeneRIF Predicted zscore
Set type: genes predicted for the term from their co-expression with genes already linked to it

Genes (13):
- pea (peanuts)
- SuUR (Suppressor of Under-Replication)
- drosha (drosha)
- gro (groucho)
- mu2 (mutator 2)
- pzg (putzig)
- stwl (stonewall)
- Apc2 (Adenomatous polyposis coli 2)
- tgo (tango)
- mbt (mushroom bodies tiny)
- Prp40 (pre-mRNA processing factor 40)
- Cdc6 (Cell division cycle 6)
- nito (spenito)
